sodium-independent organic anion transport
Homo sapiens, Harmonizome dataset GO Biological Process Annotations 2023

The directed, sodium-independent, movement of organic anions into, out of or within a cell, or between cells, by means of some agent such as a transporter or pore. (Gene Ontology, GO_0043252)

Link: http://amigo.geneontology.org/amigo/term/GO_0043252
Set type: biological process
Association: gene-biological process associations from curated gene annotations
Measurement: association by literature curation

Genes (14):
- SLC22A9 (solute carrier family 22 member 9)
- SLC75A1 (solute carrier family 75 member 1)
- SLCO1A2 (solute carrier organic anion transporter family member 1A2)
- SLCO1B1 (solute carrier organic anion transporter family member 1B1)
- SLCO1B3 (solute carrier organic anion transporter family member 1B3)
- SLCO1B7 (solute carrier organic anion transporter family member 1B7 (putative))
- SLCO1C1 (solute carrier organic anion transporter family member 1C1)
- SLCO2A1 (solute carrier organic anion transporter family member 2A1)
- SLCO2B1 (solute carrier organic anion transporter family member 2B1)
- SLCO3A1 (solute carrier organic anion transporter family member 3A1)
- SLCO4A1 (solute carrier organic anion transporter family member 4A1)
- SLCO4C1 (solute carrier organic anion transporter family member 4C1)
- SLCO5A1 (solute carrier organic anion transporter family member 5A1)
- SLCO6A1 (solute carrier organic anion transporter family member 6A1)
